ovarian mucinous adenocarcinoma
Homo sapiens, Rat Genome Database disease ontology annotations

An ovary adenocarcinoma that is characterized by the presence of mucin.

Identifier: DOID:3606
Synonyms: mucinous adenocarcinoma of ovary; mucinous carcinoma of ovary
Parent terms: is a mucinous adenocarcinoma; is a ovary adenocarcinoma
Evidence codes: IAGP association of genotype and phenotype

Genes annotated directly (2):
- KRAS (KRas proto-oncogene, GTPase): IAGP from ClinVar PMID:11668624
- TP53 (tumor protein p53): IAGP from ClinVar PMID:16322298
